GO term: foramen ovale closure
Species: Sus scrofa
Database: Gene Ontology annotations
Description: The morphogenetic process in which the foramen ovale closes after birth, to prevent blood flow between the right and left atria. In the fetal heart, the foramen ovale allows blood to enter the left atrium from the right atrium. Closure of the foramen ovale after birth stops this blood flow.
Identifier: GO:0035922
Synonyms: foramen ovale of heart closure
Parent terms: is a anatomical structure morphogenesis; part of cardiac septum morphogenesis
Aspect: biological process
Evidence codes: IEA electronic annotation

Genes annotated directly (1):
- TBX20 (T-box transcription factor 20): involved in, IEA
